Organism: Homo sapiens
Source: miEAA, miRPathDB GO Molecular function mature

microRNAs (1):
- hsa-miR-452-3p

microRNA set: m7G(5')pppN diphosphatase activity
